lissencephaly
Saccharomyces cerevisiae S288C, Alliance of Genome Resources disease annotations

A congenital nervous system abnormality characterized by the absence of folds in the cerebral cortex and caused_by defective neuronal migration during the 12th to 24th weeks of gestation.

Identifier: DOID:0050453
Synonyms: agyria; broad gyri of cerebrum; ILS; large gyri of cerebrum; lissencephalia; Lissencephalies
Parent terms: is a congenital nervous system abnormality; is a Malformations of Cortical Development, Group II
Child terms with annotated genes: Baraitser-Winter syndrome (1); Miller-Dieker lissencephaly syndrome (4); complex cortical dysplasia with other brain malformations 15 (1); lissencephaly 7 with cerebellar hypoplasia (1); lissencephaly 3 (2); microlissencephaly (1); lissencephaly 1 (1); X-linked lissencephaly 2 (1); Cobblestone Lissencephaly (7)
Evidence codes: IEA electronic annotation; IMP mutant phenotype; ISS sequence or structural similarity

Associated genes (10):
- DYN1 (dynein heavy chain): implicated, IMP PMID:37620585; ISS based on DYNC1H1 (Hsa) PMID:37620585 | implicated via orthology, IEA based on dhc-1 (Cel)
- NAN1 (Nan1p): implicated, ISS based on PAFAH1B1 (Hsa) PMID:28542158
- PAC1 (Pac1p): implicated via orthology, IEA based on Pafah1b1 (Mmu), lis-1 (Cel); IEA based on PAFAH1B1 (Hsa) | implicated, IMP PMID:37322240; IMP PMID:37620585; ISS based on PAFAH1B1 (Hsa) PMID:36692009; 2 more
- PHO85 (cyclin-dependent serine/threonine-protein kinase PHO85): implicated, ISS based on CDK5 (Hsa) PMID:25560765 | implicated via orthology, IEA based on cdk-5 (Cel)
- PMT2 (dolichyl-phosphate-mannose-protein mannosyltransferase PMT2): implicated via orthology, IEA based on POMT2 (Hsa)
- PMT3 (dolichyl-phosphate-mannose-protein mannosyltransferase PMT3): implicated via orthology, IEA based on POMT2 (Hsa)
- PMT4 (dolichyl-phosphate-mannose-protein mannosyltransferase): implicated via orthology, IEA based on POMT1 (Hsa)
- PMT6 (dolichyl-phosphate-mannose-protein mannosyltransferase PMT6): implicated via orthology, IEA based on POMT2 (Hsa)
- TUB1 (alpha-tubulin TUB1): implicated via orthology, IEA based on TUBA1A (Hsa), Tuba1a (Mmu) | implicated, IMP PMID:30517687; ISS based on TUBA1A (Hsa) PMID:30517687
- TUB3 (alpha-tubulin TUB3): implicated, ISS based on TUBA1A (Hsa) PMID:25860149 | implicated via orthology, IEA based on TUBA1A (Hsa), Tuba1a (Mmu)

Further genes annotated to more specific terms (9):
MNN4, MNN14, ACT1, YHP1, BMH2, BMH1, SPC97, DPH1, PSA1
